microRNA set: mir-1306
Species: Homo sapiens
Database: miEAA, miRBase Family precursor

microRNAs (1):
hsa-mir-1306
